card
Homo sapiens, Harmonizome dataset GeneRIF Biological Term Annotations

Set type: biological term
Association: gene-biological term associations from literature-supported statements describing functions of genes
Measurement: association by literature curation

Genes (25):
- NOD1 (nucleotide binding oligomerization domain containing 1)
- CARD8 (caspase recruitment domain family member 8)
- APAF1 (apoptotic peptidase activating factor 1)
- RIGI (RNA sensor RIG-I)
- IL10 (interleukin 10)
- NLRC4 (NLR family CARD domain containing 4)
- MAVS (mitochondrial antiviral signaling protein)
- MINDY3 (MINDY lysine 48 deubiquitinase 3)
- IFNG (interferon gamma)
- IFIH1 (interferon induced with helicase C domain 1)
- CARD11 (caspase recruitment domain family member 11)
- DRD3 (dopamine receptor D3)
- NLRP1 (NLR family pyrin domain containing 1)
- CASP2 (caspase 2)
- NOL3 (nucleolar protein 3)
- BDNF (brain derived neurotrophic factor)
- PYCARD (PYD and CARD domain containing)
- SLC6A4 (solute carrier family 6 member 4)
- TRIM25 (tripartite motif containing 25)
- CASP9 (caspase 9)
- BCL10 (BCL10 immune signaling adaptor)
- CASP1 (caspase 1)
- BIRC2 (baculoviral IAP repeat containing 2)
- DLG5 (discs large MAGUK scaffold protein 5)
- RIPK2 (receptor interacting serine/threonine kinase 2)
